Compound: 1,5-DIAMINOANTHRAQUINONE
Species: Homo sapiens
Database: DSigDB
Evidence: PubChem bioassay activity

Targets (1):
- ABCB1 (ATP binding cassette subfamily B member 1)
